Set: fezf1
Organism: Homo sapiens
Source: Harmonizome dataset GeneRIF Biological Term Annotations
Set type: biological term
Association: gene-biological term associations from literature-supported statements describing functions of genes
Measurement: association by literature curation
FEZ family zinc finger 1. This gene encodes a transcriptional repressor that belongs to the zinc finger double domain protein family. The encoded protein is thought to play a role in the embryonic migration of gonadotropin-releasing hormone neurons into the brain. Mutations in this gene are associated with hypogonadotropic hypogonadism-22 with anosmia. Alternative splicing results in multiple transcript variants. [provided by RefSeq, Oct 2014] (NCBI Entrez Gene Database, 389549)

Genes (2):
FEZF1, FEZF2
